Organism: Mus musculus
Source: MSigDB 2026.2.Mm, Mammalian Phenotype Ontology

Members (119):
- 2700049A03Rik (RIKEN cDNA 2700049A03 gene)
- 4933427D14Rik (RIKEN cDNA 4933427D14 gene)
- Agtpbp1 (ATP/GTP binding protein 1)
- Alms1 (ALMS1, centrosome and basal body associated)
- Anks6 (ankyrin repeat and sterile alpha motif domain containing 6)
- Arhgap35 (Rho GTPase activating protein 35)
- Arl2bp (ADP-ribosylation factor-like 2 binding protein)
- Atmin (ATM interactor)
- B9d1 (B9 protein domain 1)
- Bbs1 (Bardet-Biedl syndrome 1)
- Bbs2 (Bardet-Biedl syndrome 2)
- Bbs4 (Bardet-Biedl syndrome 4)
- Bicc1 (BicC family RNA binding protein 1)
- C2cd3 (C2 calcium-dependent domain containing 3)
- Cc2d2a (coiled-coil and C2 domain containing 2A)
- Ccdc40 (coiled-coil domain containing 40)
- Ccp110 (centriolar coiled coil protein 110)
- Cct2 (chaperonin containing TCP1 subunit 2)
- Cdh23 (cadherin related 23 (otocadherin))
- Cdk20 (cyclin dependent kinase 20)
- Celsr1 (cadherin, EGF LAG seven-pass G-type receptor 1)
- Cep152 (centrosomal protein 152)
- Cep164 (centrosomal protein 164)
- Cep20 (centrosomal protein 20)
- Cep290 (centrosomal protein 290)
- Cep55 (centrosomal protein 55)
- Cep78 (centrosomal protein 78)
- Cetn2 (centrin 2)
- Chd7 (chromodomain helicase DNA binding protein 7)
- Cib2 (calcium and integrin binding family member 2)
- Cilk1 (ciliogenesis associated kinase 1)
- Cimap3 (ciliary microtubule associated protein 3)
- Cluap1
- Clxn (calaxin)
- Cobl (cordon-bleu WH2 repeat)
- Cpap (centrosome assembly and centriole elongation protein)
- Cplane1 (ciliogenesis and planar polarity effector 1)
- Cx3cr1 (C-X3-C motif chemokine receptor 1)
- Dll1 (delta like canonical Notch ligand 1)
- Dnaaf2 (dynein, axonemal assembly factor 2)
- Dnah11 (dynein, axonemal, heavy chain 11)
- Dync2h1 (dynein cytoplasmic 2 heavy chain 1)
- Dync2i2 (dynein 2 intermediate chain 2)
- Dync2li1 (dynein cytoplasmic 2 light intermediate chain 1)
- Dynll1 (dynein light chain LC8-type 1)
- Dyrk2 (dual-specificity tyrosine phosphorylation regulated kinase 2)
- Dzip1 (DAZ interacting protein 1)
- Enkd1 (enkurin domain containing 1)
- Fam161a (family with sequence similarity 161, member A)
- Fgf10 (fibroblast growth factor 10)
- Foxj1 (forkhead box J1)
- Fuz (fuzzy planar cell polarity protein)
- Gfy (golgi-associated olfactory signaling regulator)
- Glis3 (GLIS family zinc finger 3)
- Gorab (golgin, RAB6-interacting)
- Gpsm2 (G-protein signalling modulator 2 (AGS3-like, C. elegans))
- Grxcr1 (glutaredoxin, cysteine rich 1)
- Grxcr2 (glutaredoxin, cysteine rich 2)
- Hsp90aa1 (heat shock protein 90, alpha (cytosolic), class A member 1)
- Ift122 (intraflagellar transport 122)
- Ift140 (intraflagellar transport 140)
- Ift172 (intraflagellar transport 172)
- Ift46 (intraflagellar transport 46)
- Ift56 (intraflagellar transport 56)
- Ift57 (intraflagellar transport 57)
- Ift88 (intraflagellar transport 88)
- Igf1r (insulin-like growth factor I receptor)
- Inpp5e (inositol polyphosphate-5-phosphatase E)
- Intu (inturned planar cell polarity protein)
- Invs (inversin)
- Katnb1 (katanin p80 (WD40-containing) subunit B 1)
- Kif3a (kinesin family member 3A)
- Kif3b (kinesin family member 3B)
- Lztfl1 (leucine zipper transcription factor-like 1)
- Mbd4 (methyl-CpG binding domain protein 4)
- Mkks (McKusick-Kaufman syndrome)
- Mks1 (MKS transition zone complex subunit 1)
- Myo6 (myosin VI)
- Nek9 (NIMA (never in mitosis gene a)-related expressed kinase 9)
- Noto (notochord homeobox)
- Npc1 (NPC intracellular cholesterol transporter 1)
- Nphp1 (nephronophthisis 1 (juvenile) homolog (human))
- Nphp3 (nephronophthisis 3 (adolescent))
- Osbpl2 (oxysterol binding protein-like 2)
- Pax8 (paired box 8)
- Pcare (photoreceptor cilium actin regulator)
- Pcdh15 (protocadherin 15)
- Pdzd7 (PDZ domain containing 7)
- Pibf1 (progesterone immunomodulatory binding factor 1)
- Pkd1 (polycystin 1, transient receptor potential channel interacting)
- Pkd2 (polycystin 2, transient receptor potential cation channel)
- Pkhd1 (polycystic kidney and hepatic disease 1)
- Ppp1r35 (protein phosphatase 1, regulatory subunit 35)
- Ptk7 (PTK7 protein tyrosine kinase 7)
- Rest (RE1-silencing transcription factor)
- Rfx3 (regulatory factor X, 3 (influences HLA class II expression))
- Sdccag8 (serologically defined colon cancer antigen 8)
- Spata7 (spermatogenesis associated 7)
- Spry2 (sprouty RTK signaling antagonist 2)
- Tbx6 (T-box 6)
- Tctn1 (tectonic family member 1)
- Tctn2 (tectonic family member 2)
- Tctn3 (tectonic family member 3)
- Tmem107 (transmembrane protein 107)
- Tmem138 (transmembrane protein 138)
- Tmem216 (transmembrane protein 216)
- Tmem67 (transmembrane protein 67)
- Tmprss3 (transmembrane protease, serine 3)
- Traf3ip1
- Ttbk2 (tau tubulin kinase 2)
- Ttc8 (tetratricopeptide repeat domain 8)
- Ttll3 (tubulin tyrosine ligase-like family, member 3)
- Ush1g (USH1 protein network component sans)
- Wdpcp (WD repeat containing planar cell polarity effector)
- Wdr11 (WD repeat domain 11)
- Wdr35 (WD repeat domain 35)
- Wdr62 (WD repeat domain 62)
- Wwtr1 (WW domain containing transcription regulator 1)
- Zic3 (zinc finger protein of the cerebellum 3)

Set: MP_ABNORMAL_PRIMARY_CILIUM_MORPHOLOGY
any structural anomaly of a cilium found on many different cell types that is typically present in a single copy per cell; a primary cilium may have a variable array of axonemal microtubules and may or may not contain molecular motors
Exact source: MP:0013203
